habenula development (GO:0021986)
Danio rerio, FishEnrichr library GO Biological Process GeneRIF

Set type: genes linked to the term through PubMed papers that mention both

Genes (10):
- pitx2 (paired-like homeodomain 2)
- pax6a (paired box 6a)
- bsx (brain specific homeobox)
- gpr151 (G protein-coupled receptor 151)
- kctd12.1 (potassium channel tetramerization domain containing 12, tandem duplicate 1)
- shha (sonic hedgehog signaling molecule a)
- dbx1b (developing brain homeobox 1b)
- wls (Wnt ligand secretion mediator)
- kctd12.2 (potassium channel tetramerization domain containing 12, tandem duplicate 2)
- ulk2 (unc-51 like autophagy activating kinase 2)
